autophagosome organization (GO:1905037)
Mus musculus, miEAA, GO Annotations indirect mature

microRNAs (25):
mmu-miR-105 mmu-miR-1195 mmu-miR-129-5p mmu-miR-150-5p mmu-miR-1896 mmu-miR-1946a mmu-miR-1971 mmu-miR-1981-5p mmu-miR-212-5p mmu-miR-290a-3p mmu-miR-292a-3p mmu-miR-301b-3p mmu-miR-3087-3p mmu-miR-3089-5p mmu-miR-3110-5p mmu-miR-324-3p mmu-miR-3470b mmu-miR-376c-3p mmu-miR-466f-3p mmu-miR-466q mmu-miR-467a-5p mmu-miR-467f mmu-miR-5125 mmu-miR-5127 mmu-miR-669c-3p
